# TMSB10

Organism: Homo sapiens
Source: Harmonizome dataset Pathway Commons Protein-Protein Interactions
Set type: interacting protein
Association: protein-protein associations from low-throughput or high-throughput protein-protein interaction data
Measurement: association by data aggregation

thymosin beta 10.  (NCBI Entrez Gene Database, 9168)

Genes (10):
TERF1, TERF2, YRDC, TERF2IP, HNF4A, FOS, TMOD1, BAG3, POT1, UBC

Link: http://www.ncbi.nlm.nih.gov/gene/9168
